Hyperphosphatemia (disorder)
Homo sapiens, Enrichr library DisGeNET

Set type: genes associated with a disease
Resource: https://www.disgenet.org

Genes (24):
- WWOX (WW domain containing oxidoreductase)
- GNA11 (G protein subunit alpha 11)
- LMNA (lamin A/C)
- PGAP2 (post-GPI attachment to proteins 2)
- FAM111A (FAM111 trypsin like peptidase A)
- PTH (parathyroid hormone)
- KL (klotho)
- SLC34A2 (solute carrier family 34 member 2)
- GNAS (GNAS complex locus)
- TNFRSF11B (TNF receptor superfamily member 11b)
- TBCE (tubulin folding cofactor E)
- PRKAR1A (protein kinase cAMP-dependent type I regulatory subunit alpha)
- CASR (calcium sensing receptor)
- RYR1 (ryanodine receptor 1)
- ZMPSTE24 (zinc metallopeptidase STE24)
- GCM2 (GCM transcription factor 2)
- SIRT1 (sirtuin 1)
- GNAS-AS1 (GNAS antisense RNA 1)
- FGF23 (fibroblast growth factor 23)
- BMP4 (bone morphogenetic protein 4)
- GALNT3 (polypeptide N-acetylgalactosaminyltransferase 3)
- STX16 (syntaxin 16)
- PDE4D (phosphodiesterase 4D)
- STC2 (stanniocalcin 2)
